ATPase-coupled lipid transmembrane transporter activity
Escherichia coli K-12, Gene Ontology annotations

Enables the transfer of a solute or solutes from one side of a membrane to the other according to the reaction: ATP + H2O + lipid(in) = ADP + phosphate + lipid(out).

Identifier: GO:0034040
Synonyms: ATP-dependent lipid transmembrane transporter activity
Parent terms: is a ATPase-coupled transmembrane transporter activity; is a lipid transmembrane transporter activity
Aspect: molecular function
Evidence codes: IBA biological aspect of ancestor; IDA direct assay; IEA electronic annotation

Genes annotated directly (3):
- cydD (heme ABC transporter subunit CydD): enables, IBA
- mdlB (ABC transporter family protein MdlB): enables, IBA
- msbA (ATP-binding lipopolysaccharide transport protein): enables, IDA PMID:18344567; IEA; IBA

Complexes and other annotated entities (1):
- MsbA transporter complex: enables, IDA PMID:27499013
